# RIPAZEPAM

Organism: Homo sapiens
Source: Probes & Drugs

Targets (16):
- GABRA5 (gamma-aminobutyric acid type A receptor subunit alpha5): biochemical pActivity 6.17
- GABRP (gamma-aminobutyric acid type A receptor subunit pi): biochemical pActivity 6.17
- GABRG1 (gamma-aminobutyric acid type A receptor subunit gamma1): biochemical pActivity 6.17
- GABRB2 (gamma-aminobutyric acid type A receptor subunit beta2): biochemical pActivity 6.17
- GABRE (gamma-aminobutyric acid type A receptor subunit epsilon): biochemical pActivity 6.17
- GABRQ (gamma-aminobutyric acid type A receptor subunit theta): biochemical pActivity 6.17
- GABRA6 (gamma-aminobutyric acid type A receptor subunit alpha6): biochemical pActivity 6.17
- GABRD (gamma-aminobutyric acid type A receptor subunit delta): biochemical pActivity 6.17
- GABRB3 (gamma-aminobutyric acid type A receptor subunit beta3): biochemical pActivity 6.17
- GABRB1 (gamma-aminobutyric acid type A receptor subunit beta1): biochemical pActivity 6.17
- GABRA1 (gamma-aminobutyric acid type A receptor subunit alpha1): biochemical pActivity 6.17
- GABRG3 (gamma-aminobutyric acid type A receptor subunit gamma3): biochemical pActivity 6.17
- GABRA4 (gamma-aminobutyric acid type A receptor subunit alpha4): biochemical pActivity 6.17
- GABRA3 (gamma-aminobutyric acid type A receptor subunit alpha3): biochemical pActivity 6.17
- GABRA2 (gamma-aminobutyric acid type A receptor subunit alpha2): biochemical pActivity 6.17
- GABRG2 (gamma-aminobutyric acid type A receptor subunit gamma2): biochemical pActivity 6.17
